Organism: Mus musculus
Source: Gene Ontology annotations
Aspect: biological process
Evidence codes: IDA direct assay; IEA electronic annotation; ISO sequence orthology

Genes annotated directly (3):
- Gls (glutaminase): involved in, IDA PMID:22228304; IEA; ISO
- Folh1 (folate hydrolase 1): involved in, IEA
- Got1 (glutamic-oxaloacetic transaminase 1, soluble): involved in, ISO; IEA

GO term: L-glutamate biosynthetic process
The chemical reactions and pathways resulting in the formation of L-glutamate, the L enantiomer anion of 2-aminopentanedioic acid.
Identifier: GO:0097054
Synonyms: L-glutamate anabolism; L-glutamate biosynthesis; L-glutamate formation; L-glutamate synthesis
Parent terms: is a glutamate metabolic process; is a glutamate family amino acid biosynthetic process; is a dicarboxylic acid biosynthetic process
